Organism: Mus musculus
Source: Gene Ontology annotations
Aspect: cellular component
Evidence codes: IDA direct assay; IEA electronic annotation; ISO sequence orthology; ISS sequence or structural similarity; TAS traceable author statement

Genes annotated directly (5):
- Dbh (dopamine beta hydroxylase): located in, IDA PMID:7961964; IEA; ISO
- Gcg (glucagon): located in, TAS
- Gip (gastric inhibitory polypeptide): located in, TAS
- Grp (gastrin releasing peptide): located in, ISS
- Serpini1 (serine (or cysteine) peptidase inhibitor, clade I, member 1): located in, IDA PMID:17040209

Genes annotated directly: located in, TAS; IEA (4):
Ins1, Ins2, Pcsk1, Pcsk2

Further genes annotated to more specific terms (14):
Adcyap1, Cck, Crh, Ghrl, Hcrt, Igf1, Pdyn, Penk, Prss57, Prtn3, Spaca7, Spata31, Vps13a, Zp3r

GO term: secretory granule lumen
The volume enclosed by the membrane of a secretory granule.
Identifier: GO:0034774
Parent terms: is a cytoplasmic vesicle lumen; part of secretory granule
Child terms with annotated genes: chromaffin granule lumen (2); azurophil granule lumen (2); acrosomal lumen (3); dense core granule lumen (9)
